Organism: Sus scrofa
Source: Gene Ontology annotations
Aspect: biological process
Evidence codes: IBA biological aspect of ancestor; IDA direct assay; IEA electronic annotation; IMP mutant phenotype; ISS sequence or structural similarity

Genes annotated directly (7):
- CHI3L1 (chitinase 3 like 1): involved in, IEA; ISS
- CSF2 (colony stimulating factor 2): involved in, IMP (occurs in trophectodermal cell) PMID:24520418
- FSHR (follicle stimulating hormone receptor): involved in, IEA; ISS
- HCST (hematopoietic cell signal transducer): involved in, IEA; IBA
- PIK3R5 (phosphoinositide-3-kinase regulatory subunit 5): involved in, IDA PMID:12507995; IBA
- TGFB2 (transforming growth factor beta 2): involved in, ISS
- THPO (thrombopoietin): involved in, IEA; ISS

Genes annotated directly: involved in, IEA (79):
ADRA2A ADRA2C ADTRP AGT AMBRA1 ARRB2 BAG4 CALCR CBL CCDC88A CCL19 CD19 CPNE1 CSF1R CSF3 EGF ENG EPHA8 ERFE EXTL3 FAM110C FERMT2 FGFR1 FGFR3 FGR
FLT1 FN1 GATA3 GPER1 HAX1 HBEGF HCLS1 HGF HPSE IGF1R IL18 IL1R1 IL26 INS IRS2 ITGB1 JAK2 KDR LAMA1 LOC100152566 MAZ MFHAS1 MST1R NEDD4 NGF
NKX3-1 NOX4 OSM PDGFRB PECAM1 PIK3AP1 PIK3CG PINK1 PLXNB1 PROS1 PTPN11 PTPN6 PTPRJ RAMP3 RET RTN4 SELP SEMA3E SEMA4D SPRY2 SRC STOX1 TGFB1 TGFBR1 THBS1
TREM2 TSPYL5 UNC5B WNT16

Genes annotated directly: involved in, IBA (11):
- AXL (AXL receptor tyrosine kinase)
- DDR2 (discoidin domain receptor tyrosine kinase 2)
- IGF2 (insulin like growth factor 2)
- NTRK1 (neurotrophic receptor tyrosine kinase 1)
- NTRK2 (neurotrophic receptor tyrosine kinase 2)
- PDGFC (platelet derived growth factor C)
- PDGFD (platelet derived growth factor D)
- PRR5 (proline rich 5)
- RYK (receptor like tyrosine kinase)
- VAV1 (vav guanine nucleotide exchange factor 1)
- VAV2 (vav guanine nucleotide exchange factor 2)

Genes annotated directly: involved in, ISS; IEA (4):
F2R F2RL1 LEP TYRO3

Genes annotated directly: involved in, IBA; IEA (4):
- PDGFB (platelet derived growth factor subunit B)
- TEK (TEK receptor tyrosine kinase)
- NTRK3 (neurotrophic receptor tyrosine kinase 3)
- GAS6 (growth arrest specific 6)

GO term: positive regulation of phosphatidylinositol 3-kinase/protein kinase B signal transduction
Any process that activates or increases the frequency, rate or extent of phosphatidylinositol 3-kinase/protein kinase B signal transduction.
Identifier: GO:0051897
Synonyms: positive regulation of phosphatidylinositol 3-kinase signaling/protein kinase B signal transduction; positive regulation of PI3K-PKB/Akt pathway; positive regulation of PI3K/Akt signal transduction; positive regulation of PI3K/PKB signal transduction
Parent terms: is a regulation of phosphatidylinositol 3-kinase/protein kinase B signal transduction; is a positive regulation of intracellular signal transduction
Regulates: positively regulates phosphatidylinositol 3-kinase/protein kinase B signal transduction
